Organism: Homo sapiens
Source: Harmonizome dataset HPO Gene-Disease Associations
Set type: phenotype
Association: gene-phenotype associations by mapping disease genes to disease phenotypes
Measurement: association by data aggregation

Genes (11):
- ORC1 (origin recognition complex subunit 1)
- COCH (cochlin)
- SLC26A4 (solute carrier family 26 member 4)
- POU3F4 (POU class 3 homeobox 4)
- SOX10 (SRY-box transcription factor 10)
- KCNJ10 (potassium inwardly rectifying channel subfamily J member 10)
- FOXI1 (forkhead box I1)
- DDX11 (DEAD/H-box helicase 11)
- FGF3 (fibroblast growth factor 3)
- EYA1 (EYA transcriptional coactivator and phosphatase 1)
- COL4A6 (collagen type IV alpha 6 chain)

Gene list: morphological abnormality of the inner ear
A structural anomaly of the internal part of the ear. (Human Phenotype Ontology, HP_0011390)
Link: http://compbio.charite.de/hpoweb/showterm?id=HP:0011390
